choline dehydrogenase activity
Danio rerio, Gene Ontology annotations

Catalysis of the reaction: A + choline = AH(2) + betaine aldehyde.

Identifier: GO:0008812
Parent terms: is a oxidoreductase activity, acting on CH-OH group of donors
Aspect: molecular function
Evidence codes: IBA biological aspect of ancestor; IEA electronic annotation

Genes annotated directly (1):
- chdh (choline dehydrogenase): enables, IEA; IBA
